Organism: Homo sapiens
Source: Enrichr library Rare Diseases GeneRIF Gene Lists
Set type: genes associated with a disease
Resource: https://www.ncbi.nlm.nih.gov/gene/about-generif

Genes (10):
TLR6 CXCR5 CST3 TLR2 CXCL13 CXCL10 CXCL8 TLR1 IL17A IL10

Set: Neurosyphilis
